atrioventricular block
Danio rerio, Alliance of Genome Resources disease annotations

A heart conduction disease that is characterized by the impairment of the conduction between the atria and ventricles of the heart.

Identifier: DOID:0050820
Synonyms: Atrioventricular Blocks; Atrioventricular Conduction Block; Atrioventricular Conduction Blocks; AV block; AV blocks
Parent terms: is a heart conduction disease; is a Heart Block
Child terms with annotated genes: atrial heart septal defect 7 (1)
Evidence codes: IEA electronic annotation

Associated genes (2):
- lmna (lamin A): implicated via orthology, IEA based on LMNA (Hsa)
- nkx2-5 (NK2 homeobox 5): implicated via orthology, IEA based on NKX2-5 (Hsa)
